Organism: Dictyostelium discoideum
Source: Gene Ontology annotations
Aspect: molecular function
Evidence codes: IBA biological aspect of ancestor

Genes annotated directly (1):
- DDB_G0289259 (hypothetical protein): enables, IBA

GO term: acylglycerone-phosphate reductase (NADP+) activity
Catalysis of the reaction: 1-hexadecanoyl-sn-glycero-3-phosphate + NADP+ = 1-hexadecanoylglycerone 3-phosphate + H+ + NADPH.
Identifier: GO:0000140
Synonyms: 1-acyldihydroxyacetone-phosphate reductase activity
Parent terms: is a oxidoreductase activity, acting on the CH-OH group of donors, NAD or NADP as acceptor
